Organism: Bos taurus
Source: Gene Ontology annotations
Aspect: biological process
Evidence codes: IEA electronic annotation

Genes annotated directly: involved in, IEA (4):
ABCB9 TAP2 TAP1 LOC618733

Further genes annotated to more specific terms (38):
- ABCC1 (ATP binding cassette subfamily C member 1)
- ABCC5 (ATP binding cassette subfamily C member 5)
- ADCYAP1 (adenylate cyclase activating polypeptide 1)
- CDK16 (cyclin dependent kinase 16)
- CPLX3 (complexin 3)
- EDN1 (endothelin 1)
- EXOC3L1 (exocyst complex component 3 like 1)
- FAM3B (FAM3 metabolism regulating signaling molecule B)
- FKBP1B (FKBP prolyl isomerase 1B)
- FSHB (follicle stimulating hormone subunit beta)
- FSHR (follicle stimulating hormone receptor)
- GH1 (growth hormone 1)
- GHRH (growth hormone releasing hormone)
- GJA1 (gap junction protein alpha 1)
- HNF1A (HNF1 homeobox A)
- HNF1B (HNF1 homeobox B)
- MAFA (MAF bZIP transcription factor A)
- MFSD1 (major facilitator superfamily domain containing 1)
- MGST1 (microsomal glutathione S-transferase 1)
- NHERF1 (NHERF family PDZ scaffold protein 1)
- PARK7 (Parkinsonism associated deglycase)
- PRKACA (protein kinase cAMP-activated catalytic subunit alpha)
- PRL (prolactin)
- PTPRN (protein tyrosine phosphatase receptor type N)
- RAB11B (RAB11B, member RAS oncogene family)
- RAB11FIP2 (RAB11 family interacting protein 2)
- RAB1A (RAB1A, member RAS oncogene family)
- SELENOT (selenoprotein T)
- SLC15A1 (solute carrier family 15 member 1)
- SLC15A2 (solute carrier family 15 member 2)
- SLC15A3 (solute carrier family 15 member 3)
- SLC15A4 (solute carrier family 15 member 4)
- SLC25A39 (solute carrier family 25 member 39)
- SLC25A40 (solute carrier family 25, member 40)
- SLC30A8 (solute carrier family 30 member 8)
- SNAPIN (SNAP associated protein)
- SNX19 (sorting nexin 19)
- VIP

GO term: peptide transport
The directed movement of peptides, compounds of two or more amino acids where the alpha carboxyl group of one is bound to the alpha amino group of another, into, out of or within a cell, or between cells, by means of some agent such as a transporter or pore.
Identifier: GO:0015833
Parent terms: is a transport
Child terms with annotated genes: peptide secretion (26); oligopeptide transport (13); dipeptide transmembrane transport from lysosomal lumen to cytosol (1)
